Set: L1CAM interactions
Species: Homo sapiens
Database: Harmonizome dataset Reactome Pathways 2014
Link: http://www.reactome.org/PathwayBrowser/#/R-HSA-373760
Set type: pathway

Genes (97):
ITGAV, SPTBN5, MAP2K2, AP2B1, SCN1A, PAK1, EGFR, SCN2B, ITGA10, RPS6KA3, ITGA2, CSNK2A1, ITGA1, SPTBN4, RPS6KA6, MAPK1, ITGB3, VAV2, ANK3, DCX, ITGB1, CSNK2A2, L1CAM, MAP2K1, SCN9A,
DLG1, NCAM1, LAMB1, DPYSL2, EZR, SDCBP, NCAN, SCN2A, KCNQ3, RPS6KA2, MSN, SCN10A, DLG3, LAMC1, HSPA8, ANK2, NRP2, SPTB, SCN3B, DNM2, DNM1, CNTN2, NRP1, CHL1, SPTBN2,
CSNK2B, ANK1, ITGA9, AP2M1, RAC1, AP2S1, NUMB, MAPK3, CLTA, CD24, RPS6KA1, KIF4B, NFASC, SCN1B, LAMA1, ITGA2B, SCN4B, RANBP9, CNTNAP1, EPHB2, SPTBN1, SCN3A, SPTAN1, SCN4A, ALCAM,
ITGA5, DNM3, SHTN1, SPTA1, FGFR1, AP2A1, CNTN6, KCNQ2, RPS6KA4, SH3GL2, RPS6KA5, NRCAM, SCN8A, KIF4A, SCN7A, SCN11A, SCN5A, SRC, RDX, CNTN1, AP2A2, DLG4
